Transcription factor: ZNF34 (zinc finger protein 34)
Species: Homo sapiens
Database: ChEA3, ARCHS4 co-expression library
Content: the 300 genes whose expression follows the factor's most closely across public RNA-seq samples

Co-expressed genes (300):
UBE2V1P6, ZNF734P, USP12PY, RPL12P34, TRAPPC2P8, RAP1BP1, TBC1D3P4, RNF135, ABHD17AP5, TRBV10-2, SMIM20, TTC5, HMGN1P28, KBTBD4, KLHL12, PIGT, NGDN, PTP4A1P5, DENND1B, IFT74, TMEM254, DOK2, CNN2P3, GCG, TUBA1A,
MLLT11, GSTA4, NAA20, PCSK2, ZNF33A, PIGPP3, TUBD1, FXYD6, BEX1, ZNF426, TUBB2A, ARX, TTC4, SCG5, TRO, CNPPD1, TM4SF4, OR2AF1P, CACNB2, TTR, MTMR7, GET1, SSBP2, MAGEH1, EPS15P1,
NRSN2, YPEL5, ATAT1, PROX2, SCG3, WSB1, MORF4L1, HDGF, CPE, CCDC38, CRMP1, BEX4, PATE4, ATXN7L3, CIART, U2AF2, NACC1, C10orf143, ZNF286B, CHGB, RAD23B, HNRNPL, GNB1, MGAT4B, REEP1,
SCG2, MYH9, DAZAP1, BLCAP, WDR1, SLC30A8, TMEM35A, RTN1, ABHD17AP1, SZRD1, CHMP4B, CNTN4, TMEM179B, TLN1, TAGLN3, UQCRFS1P1, NFE2L1, MLEC, TMEM14A, BEX2, BFSP1, NELFB, EIF1, KPNB1, APH1A,
NREP, RAB9AP2, AKT1, NOL4, SERINC1, EIF4G1, ACTL6B, PRPF19, MINK1, SP1, IP6K2, INPPL1, BLTP2, PAX6, ZC3H7B, TBC1D3K, UPF1, BAG6, HNRNPUL1, PRKCSH, TUBB3, PLAA, MARCHF6, ANAPC13, PBX2,
LASP1, PLCB3, SUPT6H, LRRC59, GATAD2A, CYSTM1, ZNF568, CAPNS1, BSCL2, NOP9, MTPN, SRP9, GDAP1, MYO1C, PEMT, COX5BP6, TM9SF3, CDC42BPB, STRN4, CRBN, ZDHHC5, PRRC2A, TSC22D1, PCNX3, GLYR1,
SEC22A, ARF3, TEX10, ERGIC1, IDH3A, SKP1, LRRC40, INTS1, HMGCLL1, DAAM1, TUBB2B, INF2, YJU2B, ARL2BPP4, KIF1C, DIABLO, HNRNPUL2, EYA3, WDR82, AK9, RIN2, OTUD6A, RPL32P29, MOGS, PPP6R1,
DDX5, PCDHB16, GNG2, RAB1B, FABP12, RPS10P16, HNRNPAB, KDM5C, CNOT12, TAOK2, IPO7, TERF2IP, JPT1, FNBP1L, PPP3R1, CTDNEP1, YBX1, DNAJC5, CXADR, ZNF626, ZC2HC1A, GPR3, ZNF404, PCDHA6, CYB5D2,
RCC2, TUBAP2, SH3BP5L, LAMP1, MORN4, FOXL2NB, CARM1, ELAVL4, CSNK1A1, NEUROD1, SNTG1, IGKV2-23, PLPPR1, EIF1B, FLII, GANAB, RRBP1, LMNB2, ALG11, ACTN4, GCN1, INIP, JAKMIP2, IRAK1, CHPF2,
GPR107, CFAP20, PXYLP1, NIBAN2, IARS2P1, NDUFA5, DCC, CDKL3, SOX11, PSPHP1, DVL1, TRAF7, CRYZL1, ATP6AP2, BEX5, ERF, NOL4L, SMG5, SBF1, TRGC1, ISY1-RAB43, UBE2E1, MAGED1, SLC25A14, EEF2,
SLC7A14, GAL3ST3, SKI, FAM120A, FEZ1, SNRPN, CENPB, ACTN1, CANT1, STMN1, CBY1, TRIM28, ACIN1, DPYSL2, RNF34, DNM2, GNAI1, MAP1B, FAM110B, MPV17, DCTN3, THEM4, PAK3, MAGED4B, SCAF1,
TPM4, CSNK1G2, MED6, TSPYL1, EEF1GP7, KCNK16, PFN2, SENP3, HDLBP, FAM168B, IGF2R, ZNF726, ABL1, MAPK10, TMED4, MRPL42, ZNF662, TMEM105, ANKRD52, SLC27A4, THOC6, CEP170P1, LZTS2, SERBP1, SEPTIN9
